# EPOP (elongin BC and polycomb repressive complex 2 associated protein)

Organism: Homo sapiens
Source: ChIP-Atlas target genes
Method: ChIP-seq peaks within 1 kb of the transcription start site, averaged over public experiments; at most 1,000 genes are listed

Genes ranked by mean peak score (653):
NME8, SIX2, FOXD2, TBX2, FOXF2, HOXB5, IHH, HOXC9, HOXA9, TWIST2, PLXND1, KCNK12, FOXE1, GPR137, BAD, ASAP2, SOX14, SHISA6, FOXC1, SEZ6, PPP1R9B, WNT3, CDK5R2, HOXB9, ZNF423,
ONECUT1, HOXC13, OXTR, KCNC1, MAFA, EVX2, C11orf96, HOXC8, PRDM12, SOX1, HOXA7, NKX2-1, SHC3, FOXL2NB, FOXL2, DLX3, EMX2, FOXC2, CABP7, NTN1, HOXD10, NPTX1, ADAMTS2, CACNA1G, GPR27,
EIF4E3, CDK6, CEBPA, RTN4RL1, PAXBP1, MAF, C1QL1, PRDM16, UBE2QL1, SMARCD3, HOXA11, FOXF1, CAVIN1, SHOX2, ABHD15, HIC1, POU3F1, AGAP2, PPP2R2C, CYGB, ANKRD13B, RUNX3, SKOR1, SIX3, SCARF2,
HOXB4, JPH1, FAM43B, ASPNAT, HOXA4, GRHL2, MAFB, IFFO2, LRRC10B, HES5, FOXE3, RFX4, GABBR2, BMP7, EBF3, KCNG2, ABTB3, NOL4L, NPTXR, TMEM178B, SOX9, RUNX2, NKX2-4, ANKRD63, HOXC5,
HSPA1B, WHRN, DLX1, PRDM13, KCNK3, SIM2, FBLL1, GRID1, CABP1, GSC, SLC35D3, TLK2, HOXC4, DAGLA, NR2F2, CACNG4, WNT7B, FEZF1, MTA3, KCNG3, CYP26A1, LHFPL3, SIX5, ALX4, NRG1,
ONECUT3, HSPA1L, HSPA1A, SOX21, NRG2, KCNQ4, HOXD9, CBX4, FGF18, INAFM2, RASGEF1A, DICER1, COL6A1, CAMK2N2, TBR1, IRX5, GSX1, TMEM271, CAMK2B, POU3F2, CNTFR, HOXA13, HHIPL1, CCDC85C, NPAS1,
ADRB1, HOXD8, WNT3A, SLC22A4, FOXQ1, DOC2B, GP1BB, ADGRB2, KCTD12, H2BC26, H2AC25, HCN4, TAFA5, PAPPA, SLC12A5, PAH, KCNMA1, ASCL1, GBX1, ZFHX3, LMO1, FOXG1, LHX6, HSPA2, TLX3,
JPH3, HAND2, DIO3, HS3ST3B1, HOXC11, NR2E1, WNT10A, VSX2, MTCL2, RGS7BP, PHOX2B, DGKI, COL12A1, TRIM62, PCDHA5, XKR7, ATOH8, NFIX, ZNF362, SLC39A10, TMEM178A, BHLHE22, MAB21L2, IRX4, GBX2,
LRRC73, HOXC12, SIAH2, HSD11B2, NKX1-1, HSF5, HOXC10, HOXB8, MAML3, HOXA5, DLGAP2, SDK2, NRG3, NTRK3, UNC5A, SIX6, DGKH, AJAP1, PLXNC1, HAND1, FAM78B, ZFPM1, MYOD1, HELT, OTP,
JDP2, GATA2, PTH1R, FOXO6, PRPH, BARX1, DSCAML1, GRB10, ESRRB, ANK1, TRIM47, FMNL1, INSM1, FOXL1, CACNA1E, CDKN2C, LRRC38, FSTL4, TBX15, ASIC4, HSF4, HOXD11, KCNAB3, ADRA1B, PKDCC,
NTNG2, SLC24A3, HS3ST2, HRH3, GHSR, UBE2Q2, RPRML, KCTD1, GPR25, KL, CACNA2D2, ZDHHC14, FLRT1, ADGRB1, NFATC2, HOXA2, GDNF, FOXI3, DDX17, DMRT2, ADRA2A, ZBTB42, CA10, MSI1, FOXD1,
ZSWIM6, TOX2, PLXNA4, HLA-G, EPHB1, EMX1, CDX1, BHLHE23, PXDC1, MAP3K21, GRIK3, TWIST1, SOWAHA, SMARCA2, FOXD3, HOXB7, GRIN3A, FGF14, EBF1, RAC3, KCNB1, CLCF1, SPNS2, PITPNM3, EGR3,
SOCS7, PDGFB, SIX1, OLFM1, CELF4, HOXA10, PLEKHH3, NTF3, CHD5, RPS6KA4, NFIA, KCNQ2, HOXA6, HLA-A, GFI1, FGF11, SHISA9, NTN4, C1QL2, TRIM9, POU4F3, NFATC1, SALL3, PAX2, NOG,
ISL2, VAX1, FOXJ1, C1QL3, TIMP2, ADCY8, TMEM121B, PABPC1L2B, IGFBP4, CSMD3, STK39, RASGRF1, OLIG3, KAZN, GRM7, FOXB2, WNT9A, DLX5, PPP4R4, PPP2R5A, OTX1, LHX1, CHST11, LHX2, HTR6,
HMX3, EIF4G3, DRGX, SOX10, CYP46A1, CNNM1, CDH22, VEZF1, IGFBP7, GALR1, TMEM200B, PAX6, HTR7, CAMK2N1, SEL1L3, FSCN1, PCDHGA5, FGF5, DBX1, ARL4C, ATP1B2, DNAJA4, MAN1C1, SYN2, SLC60A1,
INHBB, EPC2, SPSB4, POU4F2, NRN1, DLK1, PAQR9, FLT1, CDH11, SLCO3A1, HLA-C, DES, ZNF536, C2orf72, IL11, IGF2, PTCHD4, PRKG1, ONECUT2, LRRTM1, TFAP2A, RHOBTB1, PPM1H, NOL4, CRTAC1,
C3orf80, YBX1, SHISA8, OLIG1, CYP26B1, BTBD1, BEGAIN, ZCCHC14, LTBP3, FZD1, FAXC, NALF1, TRNP1, RIMS4, TTBK1, PRKCB, IRX1, FOXB1, TIGD5, RTN4R, EEF1D, ALX3, TNIK, PPP2R2B, OVOL2,
LBX1, WNT5A, PRKCE, NPTX2, NKX6-2, HTRA1, HOXD13, HOXC6, CLDN7, CDC50B, SOWAHB, SNAP91, SLC30A3, KCNJ4, STRBP, SFRP2, PDZRN3, PAX9, RASSF10, KCNA3, DLX6, NEUROG1, FOSL2, CCDC184, NAV2,
MGAT5B, LY6H, LHX4, CSMD1, BEAN1, ZNRF3, YBX2, TAL1, SP5, PRKCA, PAX5, OLFM2, KCNA6, EML6, NUDT3, KLHL29, ADRA2C, BCL11A, SOX3, NRXN1, RAP2B, LMO2, HDGFL3, UNCX, PLPPR5,
PABPC1L2A, NLGN2, DDN, ADRA1D, PRRX1, ZNF703, LMX1B, IER5L, H2BC15, H2AC15, FLI1, PPM1L, GSG1L, PROX1, BHLHA9, RREB1, KCNQ5, KCND3, HOXB1, FLNC, DBN1, CADPS, ZBTB10, RNF150, NAV1,
ST8SIA3, HNF1B, VSTM2B, TENT5A, RNPEPL1, EN1, PKP1, FOXP1, CLSTN2, CDH2, BMP6, PCDHGC4, CELF6, TCF15, SPATA6L, SFRP5, PLPP6, PCDHA2, IRS4, HOXD4, FZD10, EGLN3, BRINP1, ABTB2, KCNN3,
USP43, TJP1, RELN, PLD5, DLX2, VSTM2L, TACSTD2, SAP30L, KCNQ3, FAM219A, DNAI1, NEUROG2, GRIN2A, FGF16, CDH13, BCL11B, SOX2, SCN5A, NTSR2, LRRC75A, GPR26, DMBX1, CACNA1C, BRSK2, BAALC,
WT1, WNK2, SOX18, NWD2, FNDC5, DRD2, SKI, PHOX2A, DOCK3, PCDH7, NRXN2, MEF2C, HCN2, AQP5, EFNA5, SYT7, MDGA2, MDGA1, ITPKA, OR5P3, DUSP4, CRMP1, AVPR1A, ZSWIM5, TSHZ1,
INSYN1, OVOL1, BHLHE41, LINGO1, FRZB, TSHZ3, TRIL, SYPL2, USP31, UNC79, PBX3, MEIS1, SYT6, JAZF1, TTC6, FOXA1, EPHB2, TLX2, GDF11, DTX4, KLHL35, KCNA1, BDNF, PROB1, HIVEP3,
NAA38, CHD3, ZHX2, PHLDA3, NEFH, CRTC3, ADAMTSL3, FOXD4L1, ZBTB16, LOXL1, KCNF1, SOCS1, NTNG1, KCNMB4, CEBPD, CACNA1A, ATOH1, AR, FAM43A, CNNM2, SPOCK1, SFRP1, PLEKHM2, INA, GAS7,
DMRTA1, SFN, PURG, NALF2, DCC, SOBP, PTF1A, MSL1, IQSEC2, ZNF516, HDAC7, HR, EGLN1, MAN1A1, SLC22A23, TENM2, RAP2A, POU3F4, GABRB2, DIPK2A, SNTB2, MEOX2, SPOCK2, FEZF2, SPEG,
DUSP5, CSMD2, XKR4
